Gene list: GPR142 IDG GPCR ARCHS4 coexpression
Species: Homo sapiens
Database: Enrichr library ARCHS4 IDG Coexp
Set type: genes whose expression correlates most with the named gene across public RNA-seq samples
Resource: http://amp.pharm.mssm.edu/archs4

Genes (299):
TSTD3P, DNAJC19P5, CD99, NR2C1, ETFDH, TTC8, KLRA1P, PCDHA13, RP11-429A20.2, ARHGEF37, UNC5CL, CPNE8, IDH3A, ALDH1A1, RP4-799P18.5, RP11-424C20.2, SPIRE1, ABCA5, SARM1, SLC25A26, AC005336.4, MARVELD2, RPL23AP88, RP11-805L22.2, NDUFB8,
SPDYE7P, QDPR, RPS6P12, XXBAC-BPG111L9.8, WNT4, CD99L2, TMEM61, SLC30A8, CIART, GCH1, SLC7A8, IRF2BP2, PAM, IPO7P1, RP11-481K16.2, SLC9A6, AC011380.8, PPP3CB, PER2, CLDN12, GAPDHP32, MAN1A1, BRAFP1, ARFGEF3, RP11-274B21.4,
ZNF624, CHGA, ELAPOR1, ACTG1P24, EIF4HP2, RP11-613F22.6, ITFG1, KCNH6, ENPP2, PLCXD3, RGPD1, PCSK2, AC078899.3, TPD52, ZNF382, SLC7A2, SLC36A4, CYSTM1, GNG4, RASGEF1A, ASF1B, HMGCLL1, SCGN, VWA5B2, PYROXD2,
CACNB2, CYP2U1, DZIP1L, CXXC1P1, NPIPB1P, EVI5, FSCN3, TUBGCP4, U47924.6, NANP, MTCO2P19, SPANXN1, ZNF436, RPP21, RRAGC, SYT7, ZNF875, TMX4, CALCB, MRC1, RP11-508N22.9, LRRC37A14P, KRT18P39, PTPRN2, PLCB4,
CDCA4P4, KCNC4, RP11-134K13.2, RGPD5, TMED4, ZNRF3, SNX5P1, PTPDC1, ZNF266, MXRA5Y, GTF3C2, ATP6AP2, NPC1L1, MTCO1P14, CTD-2021A8.3, ZBTB41, AC009948.7, RHBDD1, CAMK2G, CTD-2583A14.1, TSSK3, CTAGE11P, RGS17, SCG3, HMGB3P7,
ANXA7, CRYBA2, ERO1B, PIGFP2, HS3ST5, CTD-2313J17.3, ARRDC4, SLC17A5, GAD2, RP11-156P1.2, BNIP3P22, GTF2H1, FAP, PSD4, SLC16A13, MTND2P21, AC118758.1, LGALSL, TRIQK, LAMP2, CEP76, TPD52L1, ZNF860, GPBAR1, NR0B1,
WFS1, ARPC4-TTLL3, STXBP4, DYNLT3, GCG, MTND4P14, SETP10, MTFR2, NKX2-2, RP11-1070B7.1, AC144530.1, EOLA1, KRT18P10, ABHD15, SCG5, SCG2, USP41P, SLC35F4, LCLAT1, GLP1R, RNF212, FFAR1, FAM135B, ACTR3C, RP11-196G11.1,
TMOD1, RAB26, MTSS1, ELP4, SYCE3, RP11-480G7.2, CFC1, PIK3R4, KCNA5, FYB2, MIA2, TINCR, RP1-102E24.6, KLF2P2, FBXW4, CNTN4, ALDH7A1P1, PAPSS2, TMEM176B, RCAN3, RSL24D1P6, C1QL3, KDF1, SLC41A2, AC016582.2,
TMEM59, RP11-384B12.3, ACER2, PPP1R8P1, AP000304.12, SP5, PPP1R36, RP11-567G24.1, GC, PARM1, EZR, KCTD12, TM4SF4, ALPK1, RFX6, MEI4, QPCT, RP11-325E5.4, RP11-392E22.9, CPE, YIPF6, CCNB3, FTLP14, PRKAG2, EIF5A2,
DUS4L, USP9YP14, SLC7A14, ZRSR2P1, LDHAP1, GLS, SETD9, RP5-1142J19.2, MFAP3L, MTND2P13, CADPS, AC090958.1, RP11-404P21.8, PMS2P7, WASHC2C, RP1-152L7.5, LPAR1, NDUFS5P1, CHGB, RP11-819M15.2, MRPS21P1, BAG5, ACTR8, PLCE1, FASTKD5,
PDCD5P1, RPL17P40, TOMM34, KCND3, NUP88, PSMD5, SAMD5, RP11-460G11.2, MYL12BP3, RPL15P4, XKR7, ST8SIA3, RP11-609L3.1, MIER1, PTPRN, ABCC8, RGS9, MANEA, FNDC3A, GTF2IP23, HIGD1AP1, KCTD21, HNRNPA1P9, ERLN, AL022397.1,
NTAN1, UCN3, KRT18P33, PTP4A2P1, VDAC1P1, MYO5B, RP11-290L7.5, ERCC6L2, SSR4, KCNK16, SSTR3, NEUROG1, HNRNPA1P29, RNASEK, AC098831.4, NAA20, RP13-685P2.7, EFCC1, TUSC3, TTR, RHBDD2, GLUD1P2, RP11-359E7.3, TACC1
